Phenotype: small seminal vesicle
Species: Mus musculus
Database: Mouse Genome Informatics, Mammalian Phenotype annotations of single-gene genotypes
Description: reduced size of one of the two folded, sac shaped, glands that is a diverticulum of the ductus deferens
Identifier: MP:0001157
Synonyms: decreased seminal vesicle size; small seminal vesicles
Parent terms: is a abnormal seminal vesicle size
Child terms with annotated genes: decreased seminal vesicle weight (47); seminal vesicle hypoplasia (6); seminal vesicle atrophy (2)

Genes whose perturbation gives this phenotype (75):
- Adra1b (adrenergic receptor, alpha 1b): Adra1b<tm1Cta>/Adra1b<tm1Cta> PMID:17951539
- Agpat5 (1-acylglycerol-3-phosphate O-acyltransferase 5): Agpat5<em1(IMPC)Ccpcz>/Agpat5<em1(IMPC)Ccpcz>
- Amelx (amelogenin, X-linked): Amelx<em1(IMPC)Ccpcz>/Y
- Angpt2 (angiopoietin 2): Angpt2<em1(IMPC)Mbp>/Angpt2<em1(IMPC)Mbp>
- Arb2a (ARB2 cotranscriptional regulator A): Arb2a<Tg(Tyr)TpNpin>/Arb2a<Tg(Tyr)TpNpin> PMID:29311329
- Atp8b1 (ATPase, class I, type 8B, member 1): Atp8b1<em1(IMPC)Tcp>/Atp8b1<em1(IMPC)Tcp>
- Bckdha (branched chain ketoacid dehydrogenase E1, alpha polypeptide): Bckdha<em1(IMPC)Tcp>/Bckdha<+>
- Bmal1 (basic helix-loop-helix ARNT like 1): Bmal1<tm1Bra>/Bmal1<tm1Bra> PMID:16847346
- Bmpr1b (bone morphogenetic protein receptor, type 1B): Bmpr1b<em1(IMPC)Mbp>/Bmpr1b<em1(IMPC)Mbp>
- Btbd18 (BTB domain containing 18): Btbd18<em1(IMPC)Ccpcz>/Btbd18<em1(IMPC)Ccpcz>
- Cacna2d2 (calcium channel, voltage-dependent, alpha 2/delta subunit 2): Cacna2d2<em1(IMPC)Mbp>/Cacna2d2<em1(IMPC)Mbp>
- Cd27 (CD27 antigen): Cd27<em1(IMPC)Ccpcz>/Cd27<em1(IMPC)Ccpcz>
- Cga (glycoprotein hormones, alpha subunit): Cga<tm1Sac>/Cga<tm1Sac> PMID:7544315
- Dach2 (dachshund family transcription factor 2): Dach2<em1(IMPC)Ccpcz>/Dach2<em1(IMPC)Ccpcz>
- Dnaja1 (DnaJ heat shock protein family (Hsp40) member A1): Dnaja1<tm1Kate>/Dnaja1<tm1Kate> PMID:15660130
- Dpy19l1 (dpy-19 like C-mannosyltransferase 1): Dpy19l1<em1(IMPC)Mbp>/Dpy19l1<em1(IMPC)Mbp>
- Ecscr (endothelial cell surface expressed chemotaxis and apoptosis regulator): Ecscr<tm1.1(KOMP)Vlcg>/Ecscr<tm1.1(KOMP)Vlcg>
- Egr1 (early growth response 1): Egr1<tm1Pch>/Egr1<tm1Pch> PMID:9440815
- Emsy (EMSY, BRCA2-interacting transcriptional repressor): Emsy<em1(IMPC)Ccpcz>/Emsy<+>
- Entr1 (endosome associated trafficking regulator 1): Entr1<em1(IMPC)Mbp>/Entr1<em1(IMPC)Mbp>
- Fbrsl1 (fibrosin-like 1): Fbrsl1<em1(IMPC)Tcp>/Fbrsl1<em1(IMPC)Tcp>
- Fbxw18 (F-box and WD-40 domain protein 18): Fbxw18<em1(IMPC)Ccpcz>/Fbxw18<+>
- Fkbp4 (FK506 binding protein 4): Fkbp4<tm1Dvds>/Fkbp4<tm1Dvds> PMID:15831525; Fkbp4<em1(IMPC)Mbp>/Fkbp4<em1(IMPC)Mbp>
- Fshr (follicle stimulating hormone receptor): Fshr<tm1Saco>/Fshr<tm1Saco> PMID:10775161
- Garin1a (golgi associated RAB2 interactor 1A): Garin1a<em1(IMPC)Ccpcz>/Garin1a<em1(IMPC)Ccpcz>
- Gdf7 (growth differentiation factor 7): Gdf7<tm1Kng>/Gdf7<tm1Kng> PMID:11356025
- Gnrh1 (gonadotropin releasing hormone 1): Gnrh1<hpg>/Gnrh1<hpg> PMID:198666
- Gnrhr (gonadotropin releasing hormone receptor): Gnrhr<hh>/Gnrhr<hh> PMID:15625238; Gnrhr<Gt(181A6)Cmhd>/Gnrhr<Gt(181A6)Cmhd> PMID:20068010
- Golph3 (golgi phosphoprotein 3): Golph3<em1(IMPC)Tcp>/Golph3<em1(IMPC)Tcp>
- Gpatch4 (G patch domain containing 4): Gpatch4<em1(IMPC)Ccpcz>/Gpatch4<em1(IMPC)Ccpcz>
- Gpr155 (G protein-coupled receptor 155): Gpr155<em1(IMPC)Mbp>/Gpr155<em1(IMPC)Mbp>
- Grtp1 (GH regulated TBC protein 1): Grtp1<tm1b(EUCOMM)Hmgu>/Grtp1<tm1b(EUCOMM)Hmgu>
- Hook2 (hook microtubule tethering protein 2): Hook2<em1(IMPC)Tcp>/Hook2<em1(IMPC)Tcp>
- Hoxa13 (homeobox A13): Hoxa13<Hd>/Hoxa13<+> PMID:10210434
- Irag1 (inositol 1,4,5-triphosphate receptor associated 1): Irag1<em1(IMPC)Ccpcz>/Irag1<em1(IMPC)Ccpcz>
- Kcnn4 (potassium intermediate/small conductance calcium-activated channel, subfamily N, member 4): Kcnn4<em1(IMPC)Ccpcz>/Kcnn4<em1(IMPC)Ccpcz>
- Kif16b (kinesin family member 16B): Kif16b<em1(IMPC)Ccpcz>/Kif16b<em1(IMPC)Ccpcz>
- Kiss1r (KISS1 receptor): Kiss1r<tm1.1Lex>/Kiss1r<tm1.1Lex> PMID:22067321
- Klhl6 (kelch-like 6): Klhl6<em1(IMPC)Ccpcz>/Klhl6<em1(IMPC)Ccpcz>
- Lasp1 (LIM and SH3 protein 1): Lasp1<tm1Chew>/Lasp1<tm1Chew> PMID:18483181
- Lbr (lamin B receptor): Lbr<em1(IMPC)Tcp>/Lbr<em1(IMPC)Tcp>
- Ldb3 (LIM domain binding 3): Ldb3<tm2b(EUCOMM)Hmgu>/Ldb3<+>
- Lepr (leptin receptor): Lepr<tm1b(EUCOMM)Wtsi>/Lepr<tm1b(EUCOMM)Wtsi>
- Lhb (luteinizing hormone beta): Lhb<tm1Kmr>/Lhb<tm1Kmr> PMID:15569941
- Lhcgr (luteinizing hormone/choriogonadotropin receptor): Lhcgr<tm1Hht>/Lhcgr<tm1Hht> PMID:15514086; Lhcgr<tm1Zmlei>/Lhcgr<tm1Zmlei> PMID:11145749
- Lhx3 (LIM homeobox protein 3): Lhx3<tm1.1Sjr>/Lhx3<tm1.1Sjr> PMID:21149718
- Lhx5 (LIM homeobox protein 5): Lhx5<em1(IMPC)Ccpcz>/Lhx5<+>
- Lsm8 (LSM8 homolog, U6 small nuclear RNA associated): Lsm8<em1(IMPC)Mbp>/Lsm8<+>
- Mboat7 (membrane bound O-acyltransferase domain containing 7): Mboat7<tm1b(KOMP)Wtsi>/Mboat7<+>
- Mmp20 (matrix metallopeptidase 20 (enamelysin)): Mmp20<em1(IMPC)Ccpcz>/Mmp20<em1(IMPC)Ccpcz>
- Mogat2 (monoacylglycerol O-acyltransferase 2): Mogat2<em1(IMPC)Mbp>/Mogat2<em1(IMPC)Mbp>
- Mvk (mevalonate kinase): Mvk<em1(IMPC)Tcp>/Mvk<+>
- Nkx3-1 (NK3 homeobox 1): Nkx3-1<tm1Siz>/Nkx3-1<tm1Siz> PMID:11002344
- Parp1 (poly (ADP-ribose) polymerase family, member 1): Parp1<em1(IMPC)Ccpcz>/Parp1<em1(IMPC)Ccpcz>
- Pdcd7 (programmed cell death 7): Pdcd7<em1(IMPC)Mbp>/Pdcd7<+>
- Pdxdc1 (pyridoxal-dependent decarboxylase domain containing 1): Pdxdc1<em1(IMPC)Tcp>/Pdxdc1<em1(IMPC)Tcp>
- Pfkm (phosphofructokinase, muscle): Pfkm<em1(IMPC)Mbp>/Pfkm<+>
- Prrg4 (proline rich Gla (G-carboxyglutamic acid) 4 (transmembrane)): Prrg4<em1(IMPC)Mbp>/Prrg4<em1(IMPC)Mbp>
- Prss48 (serine protease 48): Prss48<em1(IMPC)Ccpcz>/Prss48<em1(IMPC)Ccpcz>
- Ptch1 (patched 1): Ptch1<mes>/Ptch1<mes> PMID:8830098
- Rbm10 (RNA binding motif protein 10): Rbm10<em1(IMPC)Mbp>/Y
- Rln1 (relaxin 1): Rln1<tm1Wint>/Rln1<tm1Wint> PMID:12861045
- Rpl12 (ribosomal protein L12): Rpl12<em1(IMPC)Mbp>/Rpl12<+>
- Safb (scaffold attachment factor B): Safb<tm1So>/Safb<tm1So> PMID:15798188
- Slc10a1 (solute carrier family 10 (sodium/bile acid cotransporter family), member 1): Slc10a1<em1(IMPC)Mbp>/Slc10a1<em1(IMPC)Mbp>
- Slc29a3 (solute carrier family 29 (nucleoside transporters), member 3): Slc29a3<em1(IMPC)Mbp>/Slc29a3<em1(IMPC)Mbp>
- Sox14 (SRY (sex determining region Y)-box 14): Sox14<em1(IMPC)Ccpcz>/Sox14<em1(IMPC)Ccpcz>
- Spred1 (sprouty protein with EVH-1 domain 1, related sequence): Spred1<em1(IMPC)Ccpcz>/Spred1<em1(IMPC)Ccpcz>
- Srd5a2 (steroid 5 alpha-reductase 2): Srd5a2<tm1Mahe>/Srd5a2<tm1Mahe> PMID:11606430
- Star (steroidogenic acute regulatory protein): Star<tm1Klp>/Star<tm1Klp> PMID:10976923
- Tmem248 (transmembrane protein 248): Tmem248<tm1.1(KOMP)Vlcg>/Tmem248<tm1.1(KOMP)Vlcg>
- Txndc5 (thioredoxin domain containing 5): Txndc5<tm1.1(KOMP)Vlcg>/Txndc5<+>
- us (urogenital syndrome): us/us PMID:7906966
- Vnn3 (vanin 3): Vnn3<em1(IMPC)Ccpcz>/Vnn3<em1(IMPC)Ccpcz>
- Wdr62 (WD repeat domain 62): Wdr62<em1(IMPC)Tcp>/Wdr62<em1(IMPC)Tcp>

Further genes annotated to more specific terms (47):
Nr5a2, Ccdc157, repro47, repro33, Cdkn1a, Bco2, repro48, repro46, repro31, Arx, Akap9, Bcl2l2, Whrn, Stx2, Mark2, repro53, Gata4, Prl, repro52, Slc72a1, Vip, repro49, repro36, Hsd17b3, Lep,
Kiss1, repro19, Ccdc62, Psap, repro30, Ggt1, Ar, Ghr, Vgf, Gprc6a, repro54, Ahr, Hmga2, repro50, Six6, repro51, Pth2, Plag1, Rarg, Kctd13, Rnf212, repro28
